GO term: chromosome localization
Species: Caenorhabditis elegans
Database: Gene Ontology annotations
Description: Any process in which a chromosome is transported to, or maintained in, a specific location.
Identifier: GO:0050000
Synonyms: chromosome localisation; establishment and maintenance of chromosome localization; establishment and maintenance of chromosome position
Parent terms: is a organelle localization
Child terms with annotated genes: telomere localization (2); chromosome movement towards spindle pole (10); metaphase chromosome alignment (30); chromosome localization to nuclear envelope involved in homologous chromosome segregation (1); chromosome attachment to the nuclear envelope (5)
Aspect: biological process
Evidence codes: IBA biological aspect of ancestor; IGI genetic interaction

Genes annotated directly (3):
- oma-2 (CCCH-type zinc finger protein oma-2): involved in, IGI with oma-1 PMID:11702779
- nud-2 (Protein nud-2): involved in, IBA
- oma-1 (CCCH-type zinc finger protein oma-1): involved in, IGI with oma-2 PMID:11702779

Further genes annotated to more specific terms (44):
- bub-1 (Mitotic checkpoint serine/threonine-protein kinase bub-1)
- cec-4 (Chromo domain-containing protein cec-4)
- cec-5 (Chromo domain-containing protein)
- cec-8 (Chromo domain-containing protein)
- cls-2 (Protein CLASP-2;TOG domain-containing protein)
- cpar-1 (Histone H3-like centromeric protein cpar-1)
- csc-1 (Chromosome segregation and cytokinesis defective protein 1)
- cul-2 (Cullin-2)
- elc-1 (Elongin-C)
- F20D6.9 (Histone H2A/H2B/H3 domain-containing protein)
- gei-17 (E3 SUMO-protein ligase gei-17)
- H04D03.2 (DUF1330 domain-containing protein;PHD-type domain-containing protein)
- hcp-1 (HoloCentric chromosome binding Protein)
- hcp-2 (HoloCentric chromosome binding Protein)
- hcp-3 (Histone H3-like centromeric protein hcp-3)
- hcp-4 (HoloCentric chromosome binding Protein)
- hcp-6 (Condensin-2 complex subunit hcp-6)
- him-10 (Kinetochore protein Nuf2 homolog)
- his-69 (Putative histone H3.3-like type 3)
- his-70 (Histone H3.3-like type 1)
- his-71 (Histone H3.3 type 1)
- his-72 (Histone H3.3 type 2)
- his-74 (Histone H3.3-like type 2)
- kbp-1 (KNL (kinetochore null) Binding Protein)
- kbp-2 (Mediator of RNA polymerase II transcription subunit 21)
- kbp-3 (Kinetochore-binding protein 3)
- kbp-4 (KNL (kinetochore null) Binding Protein)
- knl-1 (Outer kinetochore KNL1 complex subunit knl-1)
- knl-3 (Kinetochore NuLl)
- mis-12 (uncharacterized protein)
- mrg-1 (Mortality factor related protein 1)
- ndc-80 (Kinetochore protein ndc-80)
- npp-10 (Nuclear pore complex protein Nup98)
- npp-6 (NUP160 middle TPR domain-containing protein)
- rbx-1 (RING-box protein 1)
- rec-8 (Meiotic recombination protein rec-8)
- rmd-1 (Regulator of microtubule dynamics protein 1)
- rod-1 (Kinetochore-associated protein rod-1)
- ska-1 (SKA complex subunit 1)
- smo-1 (Small ubiquitin-related modifier)
- spd-3 (Spindle defective protein 3)
- spdl-1 (Spindly-like protein spdl-1)
- ZC155.2 (Histone H2A/H2B/H3 domain-containing protein)
- zyg-11 (Early embryogenesis protein zyg-11)
